# JAG1

Organism: Homo sapiens
Source: miEAA, TransmiR Transcription factors precursor

microRNAs (2):
hsa-mir-143, hsa-mir-145
